Organism: Homo sapiens
Source: miEAA, miRWalk GO mature

microRNAs (12):
- hsa-let-7a-5p
- hsa-miR-1-3p
- hsa-miR-124-3p
- hsa-miR-155-3p
- hsa-miR-155-5p
- hsa-miR-16-5p
- hsa-miR-203a-3p
- hsa-miR-26a-5p
- hsa-miR-26b-5p
- hsa-miR-335-5p
- hsa-miR-365a-3p
- hsa-miR-98-5p

microRNA set: GO0032494 response to peptidoglycan
